Organism: Homo sapiens
Source: miEAA, GO Annotations indirect mature

microRNAs (192):
hsa-miR-615-3p, hsa-miR-612, hsa-miR-6807-5p, hsa-miR-4435, hsa-miR-4478, hsa-miR-6888-3p, hsa-miR-1301-3p, hsa-let-7a-5p, hsa-miR-5589-5p, hsa-miR-4505, hsa-miR-624-3p, hsa-miR-3187-3p, hsa-miR-6746-5p, hsa-miR-6770-5p, hsa-miR-6516-5p, hsa-miR-4722-5p, hsa-miR-130b-3p, hsa-miR-4650-3p, hsa-miR-450a-1-3p, hsa-miR-577, hsa-miR-3929, hsa-miR-302a-3p, hsa-miR-193b-3p, hsa-miR-30b-5p, hsa-miR-650,
hsa-miR-3187-5p, hsa-miR-7162-3p, hsa-miR-6848-3p, hsa-miR-223-3p, hsa-miR-377-5p, hsa-miR-4670-3p, hsa-miR-3189-3p, hsa-miR-6778-5p, hsa-miR-940, hsa-miR-1253, hsa-miR-3663-5p, hsa-miR-4284, hsa-miR-665, hsa-miR-372-5p, hsa-miR-196a-3p, hsa-miR-555, hsa-miR-4475, hsa-miR-4649-3p, hsa-miR-520b-3p, hsa-miR-1233-5p, hsa-miR-4268, hsa-miR-6499-3p, hsa-miR-4451, hsa-miR-6769a-3p, hsa-miR-125b-5p,
hsa-miR-4768-3p, hsa-miR-1229-5p, hsa-miR-5189-5p, hsa-miR-371b-5p, hsa-miR-484, hsa-miR-4687-5p, hsa-miR-1303, hsa-miR-6131, hsa-miR-5787, hsa-miR-302c-3p, hsa-miR-609, hsa-miR-2467-3p, hsa-miR-6884-5p, hsa-miR-125b-2-3p, hsa-miR-6893-5p, hsa-miR-661, hsa-miR-1225-5p, hsa-miR-4716-5p, hsa-miR-335-5p, hsa-miR-130a-3p, hsa-miR-3120-5p, hsa-miR-4323, hsa-miR-375-3p, hsa-miR-1910-3p, hsa-miR-6736-3p,
hsa-miR-455-3p, hsa-miR-4432, hsa-miR-454-3p, hsa-miR-630, hsa-miR-4755-3p, hsa-miR-31-5p, hsa-miR-3128, hsa-miR-513b-5p, hsa-miR-570-5p, hsa-miR-3943, hsa-miR-6847-3p, hsa-miR-129-2-3p, hsa-miR-708-5p, hsa-miR-6772-5p, hsa-miR-371a-5p, hsa-miR-302e, hsa-miR-6843-3p, hsa-miR-519c-3p, hsa-miR-6821-3p, hsa-miR-7-5p, hsa-miR-520c-3p, hsa-miR-580-3p, hsa-miR-6865-5p, hsa-miR-216b-5p, hsa-miR-520d-3p,
hsa-miR-6815-5p, hsa-miR-3529-5p, hsa-miR-3913-5p, hsa-miR-7851-3p, hsa-miR-519a-3p, hsa-miR-4295, hsa-miR-4775, hsa-miR-6809-5p, hsa-miR-6079, hsa-miR-548s, hsa-miR-4307, hsa-miR-379-5p, hsa-miR-6077, hsa-miR-365a-5p, hsa-miR-142-3p, hsa-miR-548m, hsa-miR-4696, hsa-miR-1225-3p, hsa-miR-4257, hsa-miR-3123, hsa-miR-589-3p, hsa-miR-4781-3p, hsa-miR-1245b-3p, hsa-miR-1285-3p, hsa-miR-3666,
hsa-miR-4330, hsa-miR-485-5p, hsa-miR-1827, hsa-miR-128-3p, hsa-miR-4455, hsa-miR-6790-3p, hsa-miR-302d-3p, hsa-miR-373-5p, hsa-miR-548ba, hsa-miR-301b-3p, hsa-miR-4635, hsa-miR-339-5p, hsa-miR-4536-5p, hsa-miR-6779-3p, hsa-miR-365b-5p, hsa-miR-4701-5p, hsa-miR-3925-5p, hsa-miR-3612, hsa-miR-373-3p, hsa-miR-548ag, hsa-miR-7160-5p, hsa-miR-34b-3p, hsa-miR-93-3p, hsa-miR-939-3p, hsa-miR-372-3p,
hsa-miR-6134, hsa-miR-588, hsa-miR-3677-5p, hsa-miR-302b-3p, hsa-miR-6808-5p, hsa-miR-6860, hsa-miR-6073, hsa-miR-301a-3p, hsa-miR-6776-5p, hsa-miR-6771-5p, hsa-miR-129-1-3p, hsa-miR-3122, hsa-miR-33a-3p, hsa-miR-6849-3p, hsa-miR-24-3p, hsa-miR-6894-5p, hsa-miR-5692a, hsa-miR-8073, hsa-miR-548ai, hsa-miR-21-5p, hsa-miR-6511a-5p, hsa-miR-519b-3p, hsa-miR-520e-3p, hsa-miR-4522, hsa-miR-7854-3p,
hsa-miR-149-5p, hsa-miR-4799-5p, hsa-miR-6086, hsa-miR-378a-5p, hsa-miR-4267, hsa-miR-520a-3p, hsa-miR-526b-5p, hsa-miR-874-3p, hsa-miR-221-5p, hsa-miR-3614-5p, hsa-miR-4457, hsa-miR-6510-3p, hsa-miR-6500-3p, hsa-miR-3664-5p, hsa-miR-6513-5p, hsa-miR-619-3p, hsa-miR-616-5p

microRNA set: DNA ADP-ribosylation (GO:0030592)
